Intellectual Developmental Disorder with Cardiac Defects and Dysmorphic Facies
Rattus norvegicus, Rat Genome Database disease ontology annotations

Identifier: DOID:9001399
Synonyms: IDDCDF; TMEM94-RELATED CONDITION
Parent terms: is a intellectual disability; is a congenital heart disease; is a Facies
Evidence codes: ISO sequence orthology

Genes annotated directly (1):
- Tmem94 (transmembrane protein 94): ISO from OMIM; ISO from ClinVar PMID:25741868
